Gene set: seizures, febrile
Species: Homo sapiens
Database: Harmonizome dataset GAD Gene-Disease Associations
Set type: disease
Association: gene-disease associations curated from genetic association studies
Measurement: genetic association by data aggregation from genome-wide association and other genetic association studies

Genes (15):
CHRNA4, CSNK1G2, CXCL8, HCN2, IL10, IL1A, IL1B, IL1R1, IL1RN, IL4, IL6, NPY, PCDH19, SCN2A, TNF
